serotonin
Homo sapiens, DSigDB

Evidence: PubChem bioassay activity

Targets (17):
- HTR4 (5-hydroxytryptamine receptor 4)
- EHMT2 (euchromatic histone lysine methyltransferase 2): Potency 21.1923 uM
- KAT2A (lysine acetyltransferase 2A): Potency 11.2202 uM
- HTR7 (5-hydroxytryptamine receptor 7)
- HTR1E (5-hydroxytryptamine receptor 1E)
- CYP1A2 (cytochrome P450 family 1 subfamily A member 2)
- HTR5A (5-hydroxytryptamine receptor 5A)
- HTR2C (5-hydroxytryptamine receptor 2C)
- GAPDH (glyceraldehyde-3-phosphate dehydrogenase)
- HTR1D (5-hydroxytryptamine receptor 1D)
- HTR2B (5-hydroxytryptamine receptor 2B)
- TSHR (thyroid stimulating hormone receptor): Potency 31.6228 uM
- HTR6 (5-hydroxytryptamine receptor 6)
- HTR2A (5-hydroxytryptamine receptor 2A)
- HTR1F (5-hydroxytryptamine receptor 1F)
- HTR1A (5-hydroxytryptamine receptor 1A)
- HTR1B (5-hydroxytryptamine receptor 1B)
